Disease: Cronkhite-Canada syndrome
Species: Danio rerio
Database: Alliance of Genome Resources disease annotations
Description: A stomach disease characterized by gastrointestinal hamartomatous polyposis, alopecia, onychodystrophy, skin hyperpigmentation, and diarrhea.
Identifier: DOID:6225
Synonyms: gastric Cronkhite Canada polyposis; Gastrointestinal Polyposis; Intestinal Polyposis; polyposis, skin pigmentation, alopecia, and fingernail changes
Parent terms: is a intestinal disease; is a stomach disease
Child terms with annotated genes: familial adenomatous polyposis (15); juvenile polyposis syndrome (22); Peutz-Jeghers syndrome (1)
Evidence codes: IEA electronic annotation

Associated genes (2):
- ank3b (ankyrin 3b): implicated via orthology, IEA based on ANK3 (Hsa)
- ank3a (ankyrin 3a): implicated via orthology, IEA based on ANK3 (Hsa)

Further genes annotated to more specific terms (36):
- acvr2aa (activin A receptor type 2Aa)
- acvr2ba (activin A receptor type 2Ba)
- apc (APC regulator of WNT signaling pathway)
- apc2 (APC regulator of WNT signaling pathway 2)
- axin2 (axin 2 (conductin, axil))
- bmp16 (bone morphogenetic protein 16)
- bmp2a (bone morphogenetic protein 2a)
- bmp2b (bone morphogenetic protein 2b)
- bmp4 (bone morphogenetic protein 4)
- bmpr1aa (bone morphogenetic protein receptor type 1Aa)
- bmpr1ab (bone morphogenetic protein receptor type 1Ab)
- bmpr1ba (bone morphogenetic protein receptor type 1Ba)
- bmpr1bb (bone morphogenetic protein receptor type 1Bb)
- csnk1a1 (casein kinase 1, alpha 1)
- csnk1da (casein kinase 1, delta a)
- csnk1db (casein kinase 1, delta b)
- csnk1e (casein kinase 1, epsilon)
- hivep1 (HIVEP zinc finger 1)
- hivep2a (HIVEP zinc finger 2a)
- hivep2b (HIVEP zinc finger 2b)
- hivep3a (HIVEP zinc finger 3a)
- ihha (Indian hedgehog signaling molecule a)
- ihhb (Indian hedgehog signaling molecule b)
- msh3 (mutS homolog 3 (E. coli))
- mutyh (mutY DNA glycosylase)
- nthl1 (nth-like DNA glycosylase 1)
- plcg1 (phospholipase C, gamma 1)
- si:dkey-175m17.7 (si:dkey-175m17.7)
- smad1 (SMAD family member 1)
- smad10a (SMAD family member 10a)
- smad10b (SMAD family member 10b)
- smad4a (SMAD family member 4a)
- smad4b (SMAD family member 4b)
- smad5 (SMAD family member 5)
- smad9 (SMAD family member 9)
- stk11 (serine/threonine kinase 11)
